# ZNF772 (zinc finger protein 772)

Organism: Homo sapiens
Source: ChEA3 tissue library, muscle
Content: genes co-expressed with the factor in samples of this tissue

Co-expressed genes (300):
CEP192 ZNF543 BIRC6 TOGARAM1 RP11-176H8.1 WDR7 HECTD1 MED13 MYO9A CDKAL1 CEP350 BRWD1 SNX13 LNPEP PEX13 HERC1 KLHL24 ZFX PTPN4 DOP1A CEP85L DMXL1 DYRK1A ZNF780B ZNF573
FNIP1 RALGAPA1 APC ERBIN PPP6R3 SPG11 ANKAR VPS13A ZNF17 KANSL1L UBE3A MLH3 VPS13C ASAH2B ATG2B SCAF8 VPS8 TCP11L2 UBR2 GPATCH2L RELL1 TULP4 ZNF805 FBXW7 MGA
HIPK3 ZNF808 ZNF790 VCPIP1 ZNF407 IKZF2 ZNF776 PCM1 ZNF510 N4BP2L2 RICTOR ACOX1 ICE2 SP4 RTTN AKAP9 ZNF283 SLC60A2 ZNF417 RBM15 FANCM VEZT TTC21B PIAS2 AC096949.1
SMAD4 NHLRC2 NBAS BMPR1A RGS9 UBR1 LONP2 ZNF594 SRMP2 ZBTB37 POMK ROCK2 MRPS30 USF3 USP47 DMD B3GALNT2 SPPL2A ZNF644 NEK10 SACS BARD1 JAK2 ARHGEF12 ZNF460
CACUL1 CAMSAP2 TDRD3 HCFC2 LTN1 MDN1 BRD10 ERCC6L2 CLASP2 KCNRG METTL25 HELZ BLTP1 FBXO38 ZNF782 PCDHGB8P ZNF606 ZNF44 LNPK LMBRD2 ELF2 VPS50 ZNF844 MTR ATAD2B
RMND5A AC003989.4 LRP6 ZC3H12C GREB1L ZBED6 MAP3K4 ATP8A1 ADAM20 XPO4 PCMTD1 PKD2L2 ARHGAP10 TNKS2 SPAG9 GAPVD1 ZNF548 RIF1 ZBTB20 GIGYF2 NOL9 ZNF148 ARFGEF1 RP11-259P15.4 RP11-18B3.2
ZNF264 PRKAA2 IBTK ZNF680 ARK2N OPA1 ALDH8A1 USP15 TAS2R30 BMP2KL RP11-795J1.2 MTPAP ATE1 AC006994.1 PIK3R4 USP34 INPP4B AGBL1 CTB-159G17.4 PIKFYVE DPH6 ICA1L AC121251.1 PHB1P12 VPS13D
RALGAPA1P1 ZNF91 USP24 MKRN5P PTPRQ ZNF484 RAB37 RANBP2 YBX1P3 CLASP1 STON2 SIM1 BAZ2B KRT18P31 NAA25 UBR5 ZC3H6 NEK4 PARD3 TRAPPC8 TAS2R43 RP11-177N22.2 ARFGEF2 MORC3 PCDHGA8
CPLANE1 RP11-5N19.3 HOOK3 TTN XIAP ZNF546 USP9X UNC13B ZNF234 RAB11FIP1P1 DENND1B UBN2 SLCO5A1 MIGA1 ZFP30 ATF7IP PEX1 LCOR AKAP6 FOCAD SALL4P7 FGD4 ZNF236 PDSS1P1 RBSN
CRYBG3 FGGY RAPGEF6 PCDHGB9P ANAPC1 NBEAL1 NCOA2 SETX USP54 RP11-454F8.2 ANO5 CHD9 CEP97 INTS2 TMEM14EP AGTPBP1 FSD1L SSH2 LIFR SLC35F5 MAP2K6 FBXL4 RNF115 RC3H1 RP11-1023L17.1
RB1CC1 PPP1R9A AFG2A CCDC39 RBL1 RP11-17E4.1 CH17-472G23.4 ASH1L ZNF268 FAABTP ATP8A2P2 RP11-18B3.3 PRELID1P3 RP11-508N12.3 SLC25A16 SEPSECS CENPC SOCS6 RP11-211A18.1 PPM1L TSPYL6 ZDBF2 EXOC8 MFN1 YTHDC2
ELK4 ZBTB44 RNF169 HLCS PLEKHM3 USP32 TAS2R13 RP11-445J14.1 APLF HDAC9 ABCC9 MED13L ZNF568 DDI2 RIMKLBP2 DCUN1D1 FRY ZCCHC4 SMG1P5 PLCL2 ZNF507 TTBK2 PDE4DIP EXOC4 RP11-337A23.5
